Organism: Rattus norvegicus
Source: miRecords validated targets

Validated targets (3):
- Septin3: PMID 18258830
- Slc17a7 (solute carrier family 17 member 7): PMID 18258830
- Syne1 (spectrin repeat containing nuclear envelope protein 1): PMID 18258830

microRNA: rno-miR-7a
